Organism: Homo sapiens
Source: Probes & Drugs

Targets (4):
- CA1 (carbonic anhydrase 1): biochemical pActivity 7.24
- CA12 (carbonic anhydrase 12): biochemical pActivity 7.24
- CA2 (carbonic anhydrase 2): biochemical pActivity 7.24
- CA9 (carbonic anhydrase 9): biochemical pActivity 7.24

Compound: CDK9-IN-41
